Relations of Homo sapiens ACP7 in curated interaction databases, through Pathway Commons

ACP7 interacts with AGPAT1 (BioGRID) [PMID 33961781]; APEX1 (BioGRID) [PMID 28986522]; C18orf21 (BioGRID) [PMID 33961781]; C1orf35 (BioGRID) [PMID 33961781]; CCR1 (BioGRID) [PMID 33961781]; CDK15 (IntAct/BioGRID) [PMID 28514442, 33961781]; FBXW8 (BioGRID) [PMID 31343991]; GABPA (BioGRID) [PMID 33961781]; IP6K3 (IntAct/BioGRID) [PMID 28514442, 33961781]; MBNL1 (BioGRID) [PMID 33961781]; MYCBP2 (IntAct/BioGRID) [PMID 28514442, 33961781]; OR2A4 (BioGRID) [PMID 33961781]; PDP2 (IntAct/BioGRID) [PMID 28514442]; PHF11 (BioGRID) [PMID 33961781]; PINK1 (BioGRID) [PMID 33961781]; PPP2R2B (BioGRID) [PMID 33961781]; RNF115 (BioGRID) [PMID 33961781]; SARAF (BioGRID) [PMID 33961781]; SLC25A6 (BioGRID) [PMID 33961781]; SSUH2 (BioGRID) [PMID 33961781]; STX17 (BioGRID) [PMID 33961781]; WDR54 (IntAct/BioGRID) [PMID 28514442].